Organism: Homo sapiens
Source: Enrichr library Rare Diseases AutoRIF Gene Lists
Set type: genes associated with a disease
Resource: https://amp.pharm.mssm.edu/geneshot/

Genes (10):
CFP, CRP, GAN, GAST, MAL, MALL, MEFV, NTM, PIP, POR

Gene list: Fitz-Hugh-Curtis syndrome
